# HFE

Organism: Homo sapiens
Source: miEAA, miRTarBase mature

microRNAs (22):
hsa-miR-101-3p, hsa-miR-6843-3p, hsa-miR-640, hsa-miR-6848-3p, hsa-miR-4731-3p, hsa-miR-1193, hsa-miR-378a-5p, hsa-miR-4511, hsa-miR-200c-3p, hsa-miR-1976, hsa-miR-4789-5p, hsa-miR-6790-3p, hsa-miR-95-5p, hsa-miR-200a-3p, hsa-miR-4801, hsa-miR-582-5p, hsa-miR-200b-3p, hsa-miR-6878-3p, hsa-miR-4537, hsa-miR-2392, hsa-miR-6821-3p, hsa-miR-5694
